# HNRNPD (heterogeneous nuclear ribonucleoprotein D)

Organism: Homo sapiens
Source: TFLink, small- and large-scale evidence

Targets (1):
KLF2
